Organism: Mus musculus
Source: Mouse Genome Informatics, Mammalian Phenotype annotations of single-gene genotypes

Genes whose perturbation gives this phenotype (7):
- Gmfg (glia maturation factor, gamma): Gmfg<tm1Jyw>/Gmfg<tm1Jyw> PMID:34673932
- Myo1g (myosin IG): Myo1g<tm1.2Mfk>/Myo1g<tm1.2Mfk> PMID:24310084
- Cd22 (CD22 antigen): Cd22<tm1.1(CD22)Lnit>/Cd22<tm1.1(CD22)Lnit> PMID:22965838
- Mtor (mechanistic target of rapamycin kinase): Mtor<tm1Lgm>/Mtor<tm1Lgm> PMID:21079150
- Ccr7 (C-C motif chemokine receptor 7): Ccr7<tm1Rfor>/Ccr7<tm1Rfor> PMID:10520991
- Ccr6 (C-C motif chemokine receptor 6): Ccr6<tm1(EGFP)Irw>/Ccr6<tm1(EGFP)Irw> PMID:17392163
- Cxcl13 (C-X-C motif chemokine ligand 13): Cxcl13<tm1Cys>/Cxcl13<tm1Cys> PMID:17185562

Phenotype: impaired B cell migration
impaired ability of B cells to move within or between different tissues and organs of the body
Identifier: MP:0014472
Synonyms: reduced B cell migration
Parent terms: is a abnormal B cell migration; is a impaired leukocyte migration
